PANETH CELL DEFECTS IN CROHNS DISEASE
Homo sapiens, Enrichr library GWAS Catalog 2025

Set type: genes mapped to variants associated with a trait
Resource: https://www.ebi.ac.uk/gwas

Genes (9):
ACTR3B ADRA1D EYA1 FBLN1 FER MAFB MFSD1 PRLR ZBTB16
